Organism: Drosophila melanogaster
Source: FlyEnrichr library GO Biological Process 2018
Set type: genes annotated to a Gene Ontology biological process

Genes (140):
- BicD (Bicaudal D)
- Nprl3 (Nitrogen permease regulator-like 3)
- bcd (bicoid)
- pelo (pelota)
- vnc (variable nurse cells)
- Akt (Akt kinase)
- twin (twin)
- mod(mdg4) (modifier of mdg4)
- Nup44A (Nucleoporin at 44A)
- orb (oo18 RNA-binding protein)
- park (parkin)
- Lis-1 (Lissencephaly-1)
- retn (retained)
- osk (oskar)
- chb (chromosome bows)
- eff (effete)
- qm (quemao)
- okr (okra)
- BEAF-32 (Boundary element-associated factor of 32kD)
- arm (armadillo)
- Axn (Axin)
- aub (aubergine)
- Tm1 (Tropomyosin 1)
- DCTN2-p50 (Dynactin 2, p50 subunit)
- fng (fringe)
- shu (shutdown)
- fs(1)K10 (female sterile (1) K10)
- Pi4KIIIalpha (Phosphatidylinositol 4-kinase III alpha)
- brat (brain tumor)
- da (daughterless)
- Sfmbt (Scm-related gene containing four mbt domains)
- yps (ypsilon schachtel)
- Nup154 (Nucleoporin 154kD)
- del (deadlock)
- capt (capulet)
- zuc (zucchini)
- Pcyt1 (Phosphocholine cytidylyltransferase 1)
- piwi (P-element induced wimpy testis)
- enc (encore)
- GatA (Glutamyl-tRNA amidotransferase, subunit A)
- kek1 (kekkon 1)
- tho2 (tho2)
- Atg7 (Autophagy-related 7)
- bam (bag of marbles)
- Vm26Aa (Vitelline membrane 26Aa)
- ptc (patched)
- ci (cubitus interruptus)
- bel (belle)
- fs(1)Yb (female sterile (1) Yb)
- Hrb98DE (Heterogeneous nuclear ribonucleoprotein at 98DE)
- CSN5 (COP9 signalosome subunit 5)
- PDZ-GEF (PDZ domain-containing guanine nucleotide exchange factor)
- Src64B (Src oncogene at 64B)
- egg (eggless)
- Rack1 (Receptor of activated protein kinase C 1)
- abo (abnormal oocyte)
- p53 (p53)
- pum (pumilio)
- tgo (tango)
- egl (egalitarian)
- capu (cappuccino)
- CSN8 (COP9 signalosome subunit 8)
- rtet (tetracycline resistance)
- Gmd (GDP-mannose 4,6-dehydratase)
- shg (shotgun)
- kel (kelch)
- S6k (Ribosomal protein S6 kinase)
- Pp1-87B (Protein phosphatase 1 at 87B)
- stumps (stumps)
- sax (saxophone)
- stau (staufen)
- ctp (cut up)
- SP (Sex Peptide)
- Dhc64C (Dynein heavy chain 64C)
- msps (mini spindles)
- Ote (Otefin)
- asp (abnormal spindle)
- S (Star)
- hts (hu li tai shao)
- wisp (wispy)
- Bruce (BIR repeat containing ubiquitin-conjugating enzyme)
- N (Notch)
- arx (asterix)
- Past1 (Putative Achaete Scute Target 1)
- wash (washout)
- Aatf (Apoptosis antagonizing transcription factor)
- Btk (Bruton tyrosine kinase)
- Su(var)3-3 (Suppressor of variegation 3-3)
- Dp (DP transcription factor)
- pea (peanuts)
- cup (cup)
- Rab5 (Rab5)
- stl (stall)
- dally (division abnormally delayed)
- sgg (shaggy)
- sesB (stress-sensitive B)
- yl (yolkless)
- Tsc1 (Tsc1)
- goe (gone early)
- Eip75B (Ecdysone-induced protein 75B)
- kug (kugelei)
- cuff (cutoff)
- Egfr (Epidermal growth factor receptor)
- sima (similar)
- Dcp-1 (Death caspase-1)
- Sxl (Sex lethal)
- Zfrp8 (Zinc finger protein RP-8)
- wuho (wuho)
- kuz (kuzbanian)
- Nprl2 (Nitrogen permease regulator-like 2)
- hop (hopscotch)
- Su(var)3-9 (Suppressor of variegation 3-9)
- ALiX (ALG-2 interacting protein X)
- Nacalpha (Nascent polypeptide associated complex protein alpha subunit)
- upd3 (unpaired 3)
- SmD3 (Small ribonucleoprotein particle protein SmD3)
- Doa (Darkener of apricot)
- bru1 (bruno 1)
- Pi3K92E (Phosphatidylinositol 3-kinase 92E)
- ash1 (absent, small, or homeotic discs 1)
- BicC (Bicaudal C)
- mip120 (Myb-interacting protein 120)
- br (broad)
- jar (jaguar)
- spir (spire)
- brm (brahma)
- vret (vreteno)
- ct (cut)
- Delta (delta)
- lqfR (liquid facets-Related)
- Rbfox1 (RNA-binding Fox protein 1)
- mira (miranda)
- brn (brainiac)
- spin (spinster)
- Rbp9 (RNA-binding protein 9)
- snRNP-U1-70K (small ribonucleoprotein particle U1 subunit 70K)
- Abi (Abelson interacting protein)
- Hsp83 (Heat shock protein 83)
- RecQ4 (RecQ4 helicase)
- nanos (nanos)

Gene set: oogenesis (GO:0048477)
